Cell type: Osteoclast, Bone, Osteosarcoma
Species: Homo sapiens
Database: CellMarker 2.0
Cell Ontology: CL:0000092
Papers: Single-cell RNA landscape of intratumoral heterogeneity and immunosuppressive microenvironment in advanced osteosarcoma. Nature communications 2020 (PMID 33303760)
Tissue: Bone
Condition: Osteosarcoma

Marker genes (2):
- CTSK (cathepsin K): experiment (PMID 33303760)
- MMP9 (matrix metallopeptidase 9): experiment (PMID 33303760)
